# Increased Mature B Cell Number MP:0008210

Organism: Mus musculus
Source: Enrichr library MGI Mammalian Phenotype Level 4 2024
Set type: genes associated with a phenotype
Resource: http://www.informatics.jax.org/

Genes (21):
Bmf Bcl2l11 Arhgef4 Igkc Cyp19a1 Gnrh1 Pdia6 Clpp Cdkn2b Clec4d Tnfrsf13b Runx1 Irf8 Tank Cxcr4 Ca9 Ptpn2 Bcl2 Paxx Zfp318 Blnk
